progressive familial heart block
Rattus norvegicus, Rat Genome Database disease ontology annotations

A heart conduction disease characterized by autosomal dominant inheritance of a cardiac conduction defect that may progress to complete atrioventricular (AV) block and maybe asymptomatic of manifest as shortness of breath, dizziness, syncope, abdominal pain, heart failure or sudden death.

Identifier: DOID:0111073
Synonyms: familial Lenegre disease; familial Lev disease; familial Lev-Lenegre disease; familial PCCD; hereditary bundle branch defect; hereditary bundle branch system defect
Parent terms: is a heart conduction disease
Child terms with annotated genes: Progressive Familial Heart Block Type I (2)
Evidence codes: ISO sequence orthology

Genes annotated directly (3):
- Scn5a (sodium voltage-gated channel alpha subunit 5): ISO from ClinVar PMID:10508990; ISO from ClinVar PMID:29892087
- Dsp (desmoplakin): ISO from ClinVar PMID:25741868
- Casq2 (calsequestrin 2): ISO from ClinVar PMID:23861362

Further genes annotated to more specific terms (1):
Trpm4
